Organism: Mus musculus
Source: Enrichr library Allen Brain Atlas
Set type: genes expressed above or below the brain average in a brain structure
Resource: http://www.brain-map.org/

Up-regulated or higher (300):
Abhd12b, Abhd16b, Acsl3, ACSM2A, Adamts12, Adarb1, Adgra1, Adgrd1, Adra2b, Agfg1, AIM1, Akr1e1, Akr7a5, Alk, Amigo2, Amotl1, Anapc7, Ankrd34c, Ankrd6, Ap2a2, Arhgap6, Arhgef5, Ascl1, Atf5, Atg4a,
Atp10a, Atp11a, Avp, Avpi1, Axin2, Bloc1s1, C11ORF88, C17ORF80, C1ORF192, C1ORF95, C2ORF72, C2ORF88, C4ORF50, C9ORF142, Ca9, Cacna1g, Cacnb2, Cacng4, Calb1, Calb2, Camk2d, Cbln4, Ccdc136, Cdhr4, Chrnb2,
Chst10, Chst8, Clec1b, Clmn, Cnmd, Cnn2, Cntn4, Cntnap3, Col12a1, Cpne7, Cr1l, Crb1, Creg1, Ctnnb1, Ctnnbip1, Ctnnd1, Cyld, Cyth2, Ddah1, Ddhd1, Cit, Dkk2, Dlgap5, Dnali1, Dpysl5,
Dync1li1, Egr4, Eml1, Eml3, Endou, Enkur, Entpd1, Epha1, Ero1b, Erp44, Esyt2, Ets1, Fah, Fam20a, Fam20c, Fanci, Far2, Fcgr2b, Fem1c, Fign, Flnb, Frmpd2, Fryl, Fut7, Fzd7,
Gabbr2, Gabra3, Gabra4, Gabrg3, Galr1, Gbx1, Gbx2, Gcat, Rgs16, Gdpd2, Gpc1, Gpr151, Gpr153, Gpr4, Grid2ip, Grin2d, Grm1, Grm2, Gss, Gstk1, Gstm2, Gsx1, Gtf2ird1, Gusb, Hemgn,
Hjv, Hrh3, Ibsp, Id4, Idh2, Igfbp5, Igfbp7, Igsf5, Ilk, Inpp4b, Inpp5a, Ints8, Irag1, Itm2b, Kcna4, Kcnc2, Kcnip4, Kcnj12, Kcns2, Kif6, L1cam, Lamc3, Laptm5, Lbx1, Lef1,
LHFP, Lrp10, Lrrc36, Lrrc3b, Lrrtm1, Lrtm2, Man2b2, Maoa, Maob, Gckr, Mapt, Marco, Mark4, Mcub, Mgat5b, Mical2, Mon1b, Mrps28, Mthfr, Musk, Myo7a, Nanos1, Necab1, Nid2, Nkd1,
Notch4, Npr1, Nrip3, Nrxn1, Nsfl1c, Nt5dc3, Ntng1, Ntrk1, Nxph1, Ogg1, Oprm1, Osbpl3, Osbpl5, Oxr1, Pakap, Pamr1, Pappa2, Pcsk2, Pdia5, Pdp1, Pgk2, Pglyrp3, Pik3c3, Plcb4, Plekhg1,
Plxdc2, Pmvk, Postn, Pou5f2, Ppil6, Ppp1r16a, Ppp1r3d, Ppp4r4, Prkcd, Prkch, Prkg2, Prox1, Ptp4a3, Ptpn3, Ptpn4, Rab3c, Ramp3, Rasl11a, Rbfox1, Rcn1, Rdh5, Rest, Retreg1, Rgma, Rims2,
Rims3, Ripk4, Rora, Rorb, Rreb1, Rsbn1l, Rusc2, Samd5, Sav1, Serpinb6a, Setbp1, Sh3d19, Sh3kbp1, Shc1, Shisa9, Shisal1, Slc13a2, Slc17a8, Slc23a2, Slc29a1, Slc5a9, Slco1c1, Slitrk6, Sntb1, Snupn,
Snx29, Snx31, Snx33, Socs6, Sox2, Srgap1, St3gal4, Stard10, Stard6, Stx3, Sub1, Tbck, Tcf7l2, Tdrd7, Tecta, Polk, Thsd7b, Timp3, Tlcd2, Tln2, Tm4sf20, Tmem131, Tmem150a, Tmem150c, Tmem236,
Tmem8b, Tnnt1, Tox, Tox3, Traf5, Trpm6, Trps1, Tsg101, Tspan33, Tspan4, Ttc19, Ubqlnl, Unc80, Vangl1, Vav2, Vwa3a, Xylt2, Ybey, Zbtb10, Zdhhc22, Zfp423, Zfp639, Zfp804a, Zic1, Zmat4

Down-regulated or lower (300):
Ssbp2, S100a14, Mfsd8, Mst1r, Nol8, Mc1r, Chst15, Yju2b, Ugp2, Taf5, Galnt11, Foxred2, Bola3, Tmem65, Slc19a2, Borcs8, Nr4a2, Sv2c, Soat2, Otx1, Dolk, Tfap4, Zng1, C1ORF233, Larp4b,
Def6, Kcnmb3, Scamp3, C10ORF82, Zc3hc1, Hapln1, Vgll4, Srgap3, Zbtb25, Dnajb4, Foxj3, Azgp1, Lgals4, Prelid3a, Mapk14, Pskh1, Igf2bp3, Socs5, Phospho1, C8ORF33, Mark1, Asgr1, Unc5a, Sgsh, Zfyve9,
Gphn, Lrrn4cl, Sigmar1, Irf9, Smarcc1, Kcns3, Mob1b, Wdr18, S1pr1, Zik1, Barhl1, Tmeff1, Zmpste24, Psmd10, Tgfbr3, Scamp2, Apobec2, Ttc23, Max, Yrdc, Ypel5, Pcdh7, Dedd2, Tnks2, Sec16b,
Nkiras2, Fam199x, Ccdc33, Adcy3, Tmem139, Shkbp1, Agtr1a, Slc6a15, Spns2, Cygb, Ccr1, Pfkfb3, Kcna3, Igsf3, Oaz2, Pycr3, Nufip2, Gfra4, Sirt6, Gdpd1, Samd4, Ano9, Slc1a4, Slc7a2, Bcl7b,
Dpf2, Scg3, Smarcal1, Rax, C2ORF80, Sytl5, Plaat3, Snrnp27, Plcz1, C3ORF62, Gad1, Dhx34, Ubash3b, Sftpd, Neurod2, Mlec, Hmox2, Nmrk1, Mppe1, Vdr, Edn3, Tmem178, Fam89b, St8sia1, Nptx1,
C15ORF52, Dele1, Alkbh5, Dcun1d3, Carns1, Tnfaip8l2, Lztfl1, Dio3, Elmod1, Lysmd1, Nfkbiz, Rnf170, Dok4, Cmtm3, Dmrt1, Clip4, Cabp7, Pnkd, Kifc1, Taok3, Tmem218, Adra1a, Ippk, Thap12, Shroom2,
L2hgdh, Klk4, Syap1, Efna3, Mcm5, Camk2g, Ankrd9, Cdc45, Svip, Slc27a2, Slc35b2, Cd22, Mab21l2, Dpysl4, Gcgr, Msrb2, Ush1c, Timm50, Ndufa8, Glis2, Zfp24, Rxrb, Lsm4, Fut1, Slc16a1,
Kcnc4, Rcan1, Mtfr1, Afdn, Pdk3, Sost, Best2, Hnf1b, Plekho1, Rtn2, C2ORF47, Kcnab3, Rorc, Il33, Hoxd1, Txnl4a, Tyw3, Hmg20b, Fam78a, Sdcbp, C8ORF58, Lysmd2, Dppa5a, Lman1, Psmd9,
Mios, Dach1, Ccdc51, Msl1, Ube3b, Lin28a, Jrk, Lefty1, Dnajb14, Numa1, Slc28a2, Shcbp1, Romo1, Slc22a5, Rfk, Pomt1, Lifr, Csf3, Hectd3, Egln2, Wdr73, Fam98a, Il13, Rasgef1c, Slc32a1,
Gdf7, Adam11, Slc45a3, Dmgdh, Slc26a6, Dact2, Mtf1, Mybl2, Bach1, Fkbp8, Pxn, Ube2e2, Tmem151b, Wdr70, Hspa14, Tpbg, Il11ra1, Pdcd11, Irak1, Slc7a14, Dock10, Csrnp1, Hes6, Cbr3, Dnajc12,
Rundc1, Tmem14c, Dgkk, Tex2, Dtx3l, Lxn, Cd8a, Cd3e, Nutf2, Dhcr7, Phtf1, L3mbtl4, Col6a1, Samd4b, Fanca, C8a, Mapre1, Nlrp6, Tlx3, C1qbp, Dvl2, Pkig, Cdk2ap1, Rnf157, Tomm70a,
Hlcs, Rapgef4, Skic3, Camp, Tmem140, Ccdc106, Guca2b, Tra2a, Rragb, Fbxw5, Myb, Tnfrsf12a, Tbp, Apoa4, Tmem135, Htra1, Snrpb2, Ano7, Insm2, Ikzf5, Ppa1, Cndp2, Wdr62, Slc16a14, C17ORF59

Gene list: periventricular stratum of DTTh
